molecular function inhibitor activity (GO:0140678)
Homo sapiens, miEAA, GO Annotations indirect mature

microRNAs (940):
hsa-miR-454-3p, hsa-miR-641, hsa-miR-34b-3p, hsa-miR-3907, hsa-miR-138-5p, hsa-miR-3129-3p, hsa-miR-6743-5p, hsa-miR-101-5p, hsa-miR-6757-3p, hsa-miR-6745, hsa-miR-3064-3p, hsa-miR-4275, hsa-miR-377-5p, hsa-miR-8083, hsa-miR-4435, hsa-miR-4633-5p, hsa-miR-6833-3p, hsa-miR-26b-5p, hsa-miR-497-5p, hsa-miR-190a-5p, hsa-miR-548x-5p, hsa-miR-4516, hsa-miR-1236-3p, hsa-miR-1226-5p, hsa-miR-34c-5p,
hsa-miR-548ah-3p, hsa-miR-3180, hsa-miR-6887-3p, hsa-miR-5581-3p, hsa-miR-6739-3p, hsa-miR-4524a-3p, hsa-miR-665, hsa-miR-548l, hsa-miR-4436b-3p, hsa-miR-1260b, hsa-miR-30e-3p, hsa-miR-4655-5p, hsa-miR-221-5p, hsa-miR-3925-3p, hsa-miR-4486, hsa-miR-7974, hsa-miR-6884-5p, hsa-miR-6740-3p, hsa-miR-23a-3p, hsa-miR-5191, hsa-miR-6827-3p, hsa-miR-6780a-5p, hsa-miR-365a-3p, hsa-miR-4691-3p, hsa-miR-4645-5p,
hsa-miR-135b-5p, hsa-miR-6766-5p, hsa-miR-7847-3p, hsa-miR-16-1-3p, hsa-miR-519d-3p, hsa-miR-130b-3p, hsa-miR-5694, hsa-miR-4764-3p, hsa-miR-6715b-5p, hsa-miR-106b-3p, hsa-miR-208b-3p, hsa-miR-506-5p, hsa-miR-6759-5p, hsa-miR-7846-3p, hsa-miR-199a-5p, hsa-miR-548o-5p, hsa-miR-4269, hsa-miR-4326, hsa-miR-6806-3p, hsa-miR-889-3p, hsa-miR-93-3p, hsa-miR-548am-5p, hsa-miR-4537, hsa-miR-198, hsa-miR-6720-5p,
hsa-miR-125a-5p, hsa-miR-6818-5p, hsa-miR-6752-3p, hsa-miR-548ae-5p, hsa-miR-194-3p, hsa-miR-2113, hsa-miR-514b-5p, hsa-miR-4658, hsa-miR-146a-5p, hsa-miR-503-5p, hsa-miR-3689d, hsa-miR-1468-3p, hsa-miR-6832-5p, hsa-let-7a-3p, hsa-miR-106b-5p, hsa-miR-548a-5p, hsa-miR-542-3p, hsa-miR-4666a-3p, hsa-miR-676-5p, hsa-miR-4797-3p, hsa-miR-1910-3p, hsa-miR-1911-3p, hsa-miR-4677-5p, hsa-miR-4671-3p, hsa-miR-3150a-3p,
hsa-miR-4676-5p, hsa-miR-5197-3p, hsa-miR-4762-5p, hsa-miR-4769-5p, hsa-miR-6751-3p, hsa-miR-152-3p, hsa-miR-6855-5p, hsa-miR-548b-5p, hsa-miR-219b-5p, hsa-miR-7106-5p, hsa-miR-513b-5p, hsa-miR-367-5p, hsa-miR-6743-3p, hsa-miR-205-3p, hsa-miR-6864-3p, hsa-miR-208a-3p, hsa-miR-664b-3p, hsa-miR-6737-5p, hsa-miR-3649, hsa-miR-4290, hsa-miR-548f-5p, hsa-miR-197-3p, hsa-miR-4728-5p, hsa-miR-4688, hsa-miR-4685-3p,
hsa-miR-4682, hsa-miR-6849-3p, hsa-miR-4458, hsa-miR-3187-3p, hsa-miR-582-5p, hsa-miR-1909-3p, hsa-miR-6895-3p, hsa-miR-4732-5p, hsa-miR-7843-5p, hsa-miR-548aw, hsa-miR-7110-3p, hsa-miR-3663-3p, hsa-miR-128-3p, hsa-miR-6776-5p, hsa-miR-6781-5p, hsa-miR-4681, hsa-miR-141-3p, hsa-miR-4505, hsa-miR-624-3p, hsa-miR-2115-5p, hsa-miR-1288-5p, hsa-miR-575, hsa-miR-3658, hsa-miR-455-5p, hsa-miR-98-5p,
hsa-miR-20a-5p, hsa-miR-3163, hsa-miR-6787-5p, hsa-miR-6790-5p, hsa-miR-1909-5p, hsa-miR-4659a-3p, hsa-miR-373-5p, hsa-miR-4428, hsa-miR-6735-5p, hsa-miR-3128, hsa-miR-548aq-5p, hsa-miR-4999-5p, hsa-miR-7852-3p, hsa-miR-875-3p, hsa-miR-6765-5p, hsa-miR-548x-3p, hsa-miR-874-3p, hsa-miR-526b-5p, hsa-miR-4721, hsa-miR-30a-5p, hsa-miR-197-5p, hsa-miR-152-5p, hsa-let-7f-5p, hsa-miR-98-3p, hsa-miR-3652,
hsa-miR-551b-5p, hsa-miR-6874-5p, hsa-miR-6815-3p, hsa-miR-6074, hsa-miR-188-5p, hsa-miR-1197, hsa-miR-4668-3p, hsa-miR-129-5p, hsa-miR-6761-5p, hsa-miR-4478, hsa-miR-4714-5p, hsa-miR-548ay-5p, hsa-miR-548ai, hsa-miR-4421, hsa-miR-4463, hsa-miR-34a-5p, hsa-miR-153-3p, hsa-miR-203a-3p, hsa-miR-6868-3p, hsa-miR-4430, hsa-miR-548au-5p, hsa-miR-5706, hsa-miR-520f-5p, hsa-miR-3679-3p, hsa-miR-3196,
hsa-miR-548ar-5p, hsa-miR-6783-3p, hsa-miR-646, hsa-miR-298, hsa-miR-148a-3p, hsa-miR-302f, hsa-miR-7114-5p, hsa-miR-516b-5p, hsa-miR-4500, hsa-miR-7157-5p, hsa-miR-548d-3p, hsa-miR-4638-5p, hsa-miR-92b-3p, hsa-miR-3160-3p, hsa-miR-1267, hsa-miR-4265, hsa-miR-6804-3p, hsa-miR-5583-5p, hsa-miR-6089, hsa-miR-891a-5p, hsa-miR-548ag, hsa-miR-5699-3p, hsa-miR-8072, hsa-miR-1185-5p, hsa-miR-222-3p,
hsa-miR-548av-5p, hsa-miR-1252-5p, hsa-miR-570-3p, hsa-miR-548aq-3p, hsa-miR-6760-3p, hsa-miR-371b-5p, hsa-miR-548h-5p, hsa-miR-3662, hsa-miR-4276, hsa-miR-6879-5p, hsa-miR-6512-3p, hsa-miR-583, hsa-miR-135a-5p, hsa-miR-5699-5p, hsa-miR-6124, hsa-miR-4689, hsa-miR-6876-5p, hsa-miR-4695-3p, hsa-miR-5001-5p, hsa-miR-3668, hsa-miR-572, hsa-miR-381-3p, hsa-miR-363-3p, hsa-miR-3929, hsa-miR-4511,
hsa-miR-1297, hsa-miR-6806-5p, hsa-miR-4648, hsa-miR-1825, hsa-miR-25-3p, hsa-miR-28-5p, hsa-miR-6842-5p, hsa-miR-200a-3p, hsa-miR-3180-3p, hsa-miR-6846-5p, hsa-miR-5695, hsa-miR-20a-3p, hsa-miR-589-5p, hsa-miR-6748-5p, hsa-miR-6859-5p, hsa-miR-4784, hsa-miR-6748-3p, hsa-miR-30d-3p, hsa-miR-339-5p, hsa-miR-6083, hsa-miR-429, hsa-miR-6833-5p, hsa-miR-6758-5p, hsa-miR-548w, hsa-let-7c-3p,
hsa-miR-132-3p, hsa-miR-3616-3p, hsa-miR-7107-3p, hsa-miR-4457, hsa-miR-6809-3p, hsa-miR-6500-5p, hsa-miR-371b-3p, hsa-miR-7850-5p, hsa-miR-146b-5p, hsa-miR-559, hsa-miR-3138, hsa-miR-210-3p, hsa-miR-6501-3p, hsa-miR-148a-5p, hsa-miR-4650-3p, hsa-miR-151a-3p, hsa-miR-7704, hsa-miR-200b-3p, hsa-miR-5787, hsa-miR-6779-3p, hsa-miR-1307-3p, hsa-miR-3910, hsa-miR-493-5p, hsa-miR-4464, hsa-miR-6801-5p,
hsa-miR-4743-5p, hsa-miR-3124-3p, hsa-miR-6886-3p, hsa-miR-1914-3p, hsa-miR-6799-5p, hsa-miR-6752-5p, hsa-miR-186-3p, hsa-miR-6787-3p, hsa-miR-6845-5p, hsa-miR-3065-3p, hsa-miR-4763-3p, hsa-miR-4786-5p, hsa-miR-30c-5p, hsa-miR-331-3p, hsa-miR-3940-3p, hsa-miR-6840-3p, hsa-miR-6770-3p, hsa-miR-548s, hsa-miR-7854-3p, hsa-miR-7151-5p, hsa-miR-34c-3p, hsa-miR-548d-5p, hsa-miR-4795-3p, hsa-miR-767-3p, hsa-miR-3169,
hsa-miR-7-5p, hsa-miR-2682-5p, hsa-miR-4423-3p, hsa-miR-762, hsa-miR-424-5p, hsa-miR-3646, hsa-miR-4743-3p, hsa-miR-548au-3p, hsa-miR-4487, hsa-miR-133b, hsa-miR-1237-3p, hsa-miR-1231, hsa-miR-8080, hsa-miR-191-5p, hsa-miR-589-3p, hsa-miR-18a-3p, hsa-miR-6736-3p, hsa-miR-6775-5p, hsa-miR-4632-3p, hsa-miR-1271-5p, hsa-miR-106a-5p, hsa-miR-6838-5p, hsa-miR-545-5p, hsa-miR-519e-5p, hsa-miR-4281,
hsa-miR-1225-3p, hsa-miR-4268, hsa-miR-1972, hsa-miR-3150b-3p, hsa-miR-548bb-3p, hsa-miR-637, hsa-miR-7856-5p, hsa-miR-3606-3p, hsa-miR-450a-2-3p, hsa-miR-509-3-5p, hsa-miR-375-3p, hsa-miR-4767, hsa-miR-6515-3p, hsa-miR-6817-3p, hsa-miR-6511a-5p, hsa-miR-599, hsa-miR-9500, hsa-miR-663a, hsa-miR-1244, hsa-miR-548n, hsa-miR-4255, hsa-miR-3674, hsa-miR-5703, hsa-miR-708-5p, hsa-miR-4476,
hsa-miR-122-5p, hsa-miR-4529-5p, hsa-miR-3147, hsa-miR-6861-3p, hsa-miR-6503-5p, hsa-miR-4748, hsa-miR-142-3p, hsa-miR-148b-3p, hsa-miR-3659, hsa-miR-548ac, hsa-miR-185-3p, hsa-miR-6849-5p, hsa-miR-3679-5p, hsa-miR-616-5p, hsa-miR-3121-3p, hsa-let-7f-2-3p, hsa-miR-4668-5p, hsa-miR-4434, hsa-miR-6721-5p, hsa-miR-1185-2-3p, hsa-miR-513c-5p, hsa-miR-6873-3p, hsa-miR-877-3p, hsa-miR-7156-5p, hsa-miR-3178,
hsa-miR-372-3p, hsa-miR-6508-3p, hsa-miR-1199-5p, hsa-miR-6880-5p, hsa-let-7a-5p, hsa-miR-4779, hsa-miR-4692, hsa-miR-6502-3p, hsa-miR-4485-5p, hsa-miR-187-5p, hsa-miR-7109-5p, hsa-miR-147b-3p, hsa-miR-8060, hsa-miR-570-5p, hsa-miR-125b-5p, hsa-miR-4524b-5p, hsa-miR-1908-5p, hsa-miR-4700-3p, hsa-miR-6888-5p, hsa-miR-3190-3p, hsa-miR-133a-3p, hsa-miR-605-5p, hsa-miR-449b-5p, hsa-miR-24-3p, hsa-miR-6804-5p,
hsa-miR-1238-3p, hsa-miR-363-5p, hsa-miR-5571-5p, hsa-miR-519a-3p, hsa-miR-4273, hsa-miR-486-3p, hsa-miR-4282, hsa-miR-199b-5p, hsa-miR-619-3p, hsa-miR-424-3p, hsa-miR-1281, hsa-miR-519d-5p, hsa-miR-329-5p, hsa-miR-4467, hsa-miR-5194, hsa-miR-2277-3p, hsa-miR-33b-3p, hsa-miR-2355-5p, hsa-miR-4698, hsa-miR-101-3p, hsa-miR-3182, hsa-miR-4424, hsa-miR-411-5p, hsa-miR-4465, hsa-miR-7153-5p,
hsa-miR-6816-5p, hsa-miR-1233-5p, hsa-miR-3125, hsa-miR-4781-3p, hsa-miR-3916, hsa-miR-4789-5p, hsa-miR-6785-5p, hsa-miR-3928-5p, hsa-miR-4684-5p, hsa-miR-4643, hsa-miR-1185-1-3p, hsa-miR-192-5p, hsa-miR-370-3p, hsa-miR-548ap-5p, hsa-miR-615-5p, hsa-miR-3173-3p, hsa-miR-4514, hsa-miR-1224-5p, hsa-let-7g-5p, hsa-miR-512-5p, hsa-miR-328-5p, hsa-miR-3688-3p, hsa-miR-448, hsa-miR-6778-5p, hsa-miR-567,
hsa-miR-301b-3p, hsa-miR-6828-3p, hsa-miR-588, hsa-miR-3202, hsa-miR-412-3p, hsa-miR-5000-3p, hsa-miR-5011-5p, hsa-miR-5094, hsa-miR-1299, hsa-miR-4287, hsa-miR-4257, hsa-miR-34a-3p, hsa-miR-4729, hsa-miR-658, hsa-miR-1288-3p, hsa-miR-579-3p, hsa-miR-145-5p, hsa-miR-618, hsa-miR-5000-5p, hsa-miR-345-5p, hsa-miR-4672, hsa-miR-4329, hsa-miR-6887-5p, hsa-miR-4653-3p, hsa-miR-615-3p,
hsa-miR-22-3p, hsa-miR-1237-5p, hsa-miR-3170, hsa-miR-182-5p, hsa-miR-30b-3p, hsa-miR-539-5p, hsa-miR-6870-3p, hsa-miR-548bb-5p, hsa-miR-548ad-5p, hsa-miR-3617-3p, hsa-miR-4260, hsa-miR-6753-3p, hsa-miR-455-3p, hsa-miR-6866-3p, hsa-miR-3157-5p, hsa-miR-542-5p, hsa-miR-6779-5p, hsa-miR-323a-3p, hsa-miR-30b-5p, hsa-miR-6803-3p, hsa-miR-4659b-3p, hsa-miR-335-5p, hsa-miR-548z, hsa-miR-19a-3p, hsa-miR-4488,
hsa-miR-5584-5p, hsa-miR-124-3p, hsa-miR-513a-5p, hsa-miR-6881-3p, hsa-miR-365b-3p, hsa-miR-4673, hsa-miR-147a, hsa-miR-6812-5p, hsa-miR-130a-5p, hsa-miR-6890-3p, hsa-miR-144-5p, hsa-miR-3672, hsa-miR-7110-5p, hsa-miR-6881-5p, hsa-miR-26a-5p, hsa-miR-3617-5p, hsa-miR-574-5p, hsa-miR-5681a, hsa-miR-374a-3p, hsa-miR-1277-5p, hsa-miR-6856-5p, hsa-miR-6866-5p, hsa-miR-660-3p, hsa-miR-125b-2-3p, hsa-miR-20b-5p,
hsa-miR-4709-5p, hsa-miR-3139, hsa-miR-202-3p, hsa-miR-4751, hsa-miR-3184-5p, hsa-miR-6505-5p, hsa-miR-548ab, hsa-miR-4508, hsa-miR-6734-5p, hsa-miR-4752, hsa-miR-6885-5p, hsa-miR-4778-3p, hsa-miR-4272, hsa-miR-6843-3p, hsa-miR-212-3p, hsa-miR-449a, hsa-miR-8062, hsa-miR-3912-5p, hsa-miR-4531, hsa-miR-484, hsa-miR-892c-5p, hsa-miR-4436a, hsa-let-7b-3p, hsa-miR-6796-3p, hsa-miR-642b-3p,
hsa-miR-515-3p, hsa-miR-3613-3p, hsa-miR-6820-5p, hsa-miR-5685, hsa-miR-193b-3p, hsa-miR-558, hsa-miR-8089, hsa-miR-4524a-5p, hsa-miR-6816-3p, hsa-miR-627-3p, hsa-miR-520b-3p, hsa-miR-3689a-3p, hsa-miR-4701-5p, hsa-miR-4667-3p, hsa-miR-548h-3p, hsa-miR-3666, hsa-miR-130a-3p, hsa-miR-651-3p, hsa-miR-1203, hsa-miR-4800-5p, hsa-miR-6848-3p, hsa-miR-155-5p, hsa-miR-23c, hsa-miR-7849-3p, hsa-miR-34b-5p,
hsa-miR-4483, hsa-miR-302a-3p, hsa-miR-6756-5p, hsa-miR-423-5p, hsa-miR-6831-5p, hsa-miR-548g-5p, hsa-miR-4747-5p, hsa-miR-5090, hsa-miR-584-3p, hsa-miR-1233-3p, hsa-miR-4718, hsa-miR-10a-3p, hsa-miR-6753-5p, hsa-miR-6875-3p, hsa-miR-6819-5p, hsa-miR-571, hsa-miR-485-5p, hsa-miR-4782-5p, hsa-miR-578, hsa-miR-5196-5p, hsa-miR-3925-5p, hsa-miR-15a-5p, hsa-miR-8054, hsa-miR-3605-5p, hsa-miR-550b-3p,
hsa-let-7i-5p, hsa-miR-6514-5p, hsa-miR-6827-5p, hsa-miR-524-5p, hsa-miR-3663-5p, hsa-miR-5693, hsa-miR-4639-5p, hsa-miR-6749-5p, hsa-miR-3161, hsa-miR-3936, hsa-miR-6516-5p, hsa-miR-8073, hsa-miR-5004-5p, hsa-miR-1304-3p, hsa-miR-506-3p, hsa-miR-8078, hsa-miR-299-5p, hsa-miR-141-5p, hsa-miR-409-3p, hsa-miR-6728-3p, hsa-miR-302c-5p, hsa-miR-218-5p, hsa-miR-548aj-5p, hsa-miR-548c-3p, hsa-miR-561-3p,
hsa-miR-4442, hsa-miR-508-5p, hsa-miR-196b-5p, hsa-miR-6851-5p, hsa-miR-548am-3p, hsa-miR-938, hsa-miR-6861-5p, hsa-miR-23a-5p, hsa-miR-4676-3p, hsa-miR-4707-3p, hsa-miR-548v, hsa-miR-15b-5p, hsa-miR-6793-3p, hsa-miR-3960, hsa-miR-6798-5p, hsa-miR-548c-5p, hsa-miR-4719, hsa-miR-6795-5p, hsa-miR-449b-3p, hsa-miR-95-3p, hsa-miR-548as-5p, hsa-miR-4264, hsa-let-7c-5p, hsa-miR-1207-5p, hsa-miR-4633-3p,
hsa-miR-7152-5p, hsa-miR-4470, hsa-miR-759, hsa-miR-6763-5p, hsa-miR-519c-3p, hsa-miR-320c, hsa-miR-4327, hsa-miR-200c-3p, hsa-miR-1827, hsa-miR-4758-3p, hsa-miR-3681-5p, hsa-miR-4295, hsa-miR-6837-3p, hsa-miR-181a-5p, hsa-miR-548k, hsa-miR-3159, hsa-miR-4700-5p, hsa-miR-509-5p, hsa-miR-4759, hsa-miR-8082, hsa-miR-548e-3p, hsa-miR-6858-5p, hsa-miR-671-5p, hsa-miR-6768-5p, hsa-miR-7151-3p,
hsa-miR-5088-3p, hsa-miR-6128, hsa-miR-892c-3p, hsa-miR-3133, hsa-miR-122b-5p, hsa-miR-23b-5p, hsa-miR-1293, hsa-miR-4768-5p, hsa-miR-5197-5p, hsa-miR-324-5p, hsa-miR-302c-3p, hsa-miR-30a-3p, hsa-miR-4498, hsa-miR-500b-3p, hsa-miR-1343-5p, hsa-miR-520a-3p, hsa-miR-4527, hsa-miR-1276, hsa-miR-769-3p, hsa-miR-204-5p, hsa-miR-194-5p, hsa-miR-3065-5p, hsa-miR-1250-3p, hsa-miR-4455, hsa-miR-93-5p,
hsa-miR-4755-5p, hsa-miR-4742-5p, hsa-miR-2276-3p, hsa-miR-1273h-5p, hsa-miR-23b-3p, hsa-miR-10b-5p, hsa-miR-548ae-3p, hsa-let-7e-5p, hsa-miR-6893-3p, hsa-miR-6844, hsa-miR-6834-5p, hsa-miR-4744, hsa-miR-483-3p, hsa-miR-622, hsa-miR-4492, hsa-miR-6086, hsa-miR-452-5p, hsa-miR-4632-5p, hsa-miR-26b-3p, hsa-miR-513c-3p, hsa-miR-6825-5p, hsa-miR-4772-3p, hsa-miR-5587-5p, hsa-miR-623, hsa-miR-581,
hsa-miR-548aj-3p, hsa-miR-216a-5p, hsa-miR-3689c, hsa-miR-6826-5p, hsa-miR-4503, hsa-miR-3148, hsa-miR-6796-5p, hsa-miR-6882-3p, hsa-miR-6829-5p, hsa-miR-6807-5p, hsa-miR-548j-5p, hsa-miR-590-3p, hsa-miR-6873-5p, hsa-miR-421, hsa-miR-3135b, hsa-miR-657, hsa-miR-300, hsa-miR-3714, hsa-miR-3155a, hsa-miR-576-5p, hsa-miR-6792-5p, hsa-miR-4296, hsa-miR-6765-3p, hsa-miR-520f-3p, hsa-miR-6854-5p,
hsa-miR-521, hsa-miR-3117-3p, hsa-miR-548ak, hsa-miR-203a-5p, hsa-miR-1537-5p, hsa-miR-4683, hsa-miR-7162-3p, hsa-miR-4652-3p, hsa-miR-377-3p, hsa-miR-520h, hsa-miR-744-5p, hsa-miR-4667-5p, hsa-miR-6507-3p, hsa-miR-6778-3p, hsa-miR-1283, hsa-miR-6805-5p, hsa-miR-215-5p, hsa-miR-639, hsa-miR-1248, hsa-miR-544a, hsa-miR-378a-3p, hsa-miR-335-3p, hsa-miR-7108-3p, hsa-miR-323a-5p, hsa-miR-5701,
hsa-miR-6740-5p, hsa-miR-3665, hsa-miR-942-5p, hsa-miR-4267, hsa-miR-221-3p, hsa-miR-4710, hsa-miR-654-3p, hsa-miR-8066, hsa-miR-8485, hsa-miR-550a-3p, hsa-miR-5008-5p, hsa-miR-4654, hsa-miR-941, hsa-miR-630, hsa-miR-186-5p, hsa-miR-4504, hsa-miR-103a-3p, hsa-miR-519e-3p, hsa-miR-642a-3p, hsa-let-7b-5p, hsa-miR-6847-5p, hsa-miR-509-3p, hsa-miR-8064, hsa-miR-1305, hsa-miR-885-5p,
hsa-miR-555, hsa-miR-301a-3p, hsa-miR-149-5p, hsa-miR-8063, hsa-miR-423-3p, hsa-miR-27b-3p, hsa-miR-636, hsa-miR-4716-5p, hsa-miR-200c-5p, hsa-miR-6815-5p, hsa-miR-3143, hsa-miR-3132, hsa-miR-340-3p, hsa-miR-6841-5p, hsa-miR-6891-5p, hsa-miR-30e-5p, hsa-miR-1-3p, hsa-miR-92a-3p, hsa-miR-27a-3p, hsa-miR-3155b, hsa-miR-505-5p, hsa-miR-4291, hsa-miR-320a-3p, hsa-miR-6754-3p, hsa-miR-16-5p,
hsa-miR-499a-5p, hsa-miR-562, hsa-miR-19b-3p, hsa-miR-17-5p, hsa-let-7d-5p, hsa-miR-888-5p, hsa-miR-5006-3p, hsa-miR-195-5p, hsa-miR-544b, hsa-miR-4418, hsa-miR-877-5p, hsa-miR-1303, hsa-miR-30d-5p, hsa-miR-1229-3p, hsa-miR-4451, hsa-miR-548y, hsa-miR-3529-3p, hsa-miR-7150, hsa-miR-4289, hsa-miR-6848-5p, hsa-miR-383-3p, hsa-miR-4254, hsa-miR-3144-5p, hsa-miR-3175, hsa-miR-3927-3p,
hsa-miR-138-2-3p, hsa-miR-4731-5p, hsa-miR-4322, hsa-miR-9-5p, hsa-miR-873-3p, hsa-miR-6883-5p, hsa-miR-222-5p, hsa-miR-766-3p, hsa-miR-190a-3p, hsa-miR-6722-3p, hsa-miR-548j-3p, hsa-miR-513a-3p, hsa-miR-4724-5p, hsa-miR-199a-3p, hsa-miR-6802-5p, hsa-miR-4533, hsa-miR-6821-3p, hsa-miR-5687, hsa-miR-604, hsa-miR-6515-5p, hsa-miR-548ba, hsa-miR-4773, hsa-miR-548q, hsa-miR-432-5p, hsa-miR-4446-5p,
hsa-miR-6762-5p, hsa-miR-324-3p, hsa-miR-211-5p, hsa-miR-645, hsa-miR-149-3p, hsa-miR-433-3p, hsa-miR-6865-5p, hsa-miR-4534, hsa-miR-548p, hsa-miR-519b-3p, hsa-miR-126-5p, hsa-miR-1265, hsa-miR-520d-5p, hsa-miR-4263, hsa-miR-4303, hsa-miR-3689b-3p, hsa-miR-8076, hsa-miR-1304-5p, hsa-miR-4310, hsa-miR-6738-5p, hsa-miR-96-5p, hsa-miR-6732-5p, hsa-miR-139-3p, hsa-miR-4717-3p, hsa-miR-939-5p,
hsa-miR-3937, hsa-miR-548m, hsa-miR-6134, hsa-miR-449c-5p, hsa-miR-196a-5p, hsa-miR-4697-5p, hsa-miR-4690-3p, hsa-miR-548i, hsa-miR-1343-3p, hsa-miR-515-5p, hsa-let-7f-1-3p, hsa-miR-5572, hsa-miR-3140-3p, hsa-miR-6734-3p, hsa-miR-5696
